mRNA surveillance defective WBPhenotype:0001538
Caenorhabditis elegans, WormEnrichr library RNAi Phenotypes WormBase 2018

Set type: genes associated with a phenotype

Genes (111):
E02H1.1, rplp-0, rpc-2, acdh-4, smgl-2, H06I04.3, popl-1, rpl-23, tag-151, rps-15A, fat-7, T07A9.14, let-611, rps-24, Y77E11A.7, rrp-8, F42C5.9, rpl-7A, ruvb-1, rpl-37.2, cars-1, smg-4, egl-45, glp-4, eat-6,
T25G3.3, fath-1, Y75B8A.7, Y73B3A.18, znf-236, rps-12, R10H10.7, F57B10.8, rps-17, rnp-6, rps-2, rpac-40, rps-21, ncbp-1, rpac-19, tsr-1, pdcd-2, eif-1.A, cyn-12, pept-3, rps-28, Y61A9LA.10, nbs-1, smg-5, rpl-9,
exos-7, fat-6, nst-1, rps-5, K01A6.4, nhr-61, smg-8, Y45F10D.7, byn-1, ubc-7, exos-3, Y44F5A.1, rpl-8, vps-36, Y92H12BL.1, garr-1, K12H4.3, haps-1, smg-1, rpl-5, F10E9.4, spcs-1, eif-1, pigb-1, C23G10.2,
ctps-1, snrp-3, C25A1.16, Y49F6B.2, ruvb-2, F10E9.5, C48B6.2, F26E4.4, smgl-1, ZK1127.4, F27C1.3, rha-2, smn-1, rpl-36A, trd-1, adsl-1, sknr-1, nola-3, B0250.7, rrsr-1, F31D4.2, rpoa-12, emb-9, nol-16, pqn-41,
vha-17, rpl-37.1, utp-14, sars-2, dhcr-7, B0280.9, let-716, pbs-2, rpl-17, rpl-18, smg-2
